Phenotype: normal lithium export
Species: Schizosaccharomyces pombe
Database: PomBase single-locus phenotype annotations
Description: A cellular process phenotype observed in the vegetative growth phase of the life cycle in which lithium ion export from the cell is normal (i.e. indistinguishable from wild type).
Identifier: FYPO:0005975
Synonyms: normal lithium export during vegetative growth; normal lithium export from cell; normal lithium ion export from cell
Parent terms: is a normal transport

Genes whose perturbation gives this phenotype (1):
- pzh1 (serine/threonine protein phosphatase Pzh1): pzh1delta (deletion, Substance quantification) PMID:10091581
